noradrenergic neuron development
Macaca mulatta, Gene Ontology annotations

The process whose specific outcome is the progression of a noradrenergic neuron over time, from initial commitment of the cell to a specific fate, to the fully functional differentiated cell.

Identifier: GO:0003358
Synonyms: norepinephrine secreting neuron development
Parent terms: is a neuron development; part of noradrenergic neuron differentiation
Aspect: biological process
Evidence codes: IEA electronic annotation

Genes annotated directly (3):
- ASCL1 (achaete-scute family bHLH transcription factor 1): involved in, IEA
- INSM1 (INSM transcriptional repressor 1): involved in, IEA
- PHOX2B (paired like homeobox 2B): involved in, IEA
